# beta-Cell Function Inhibition by Ciclosporine and Tacrolimus (Rodent Model)

Organism: Homo sapiens
Source: Enrichr library Elsevier Pathway Collection
Set type: genes taking part in a curated pathway
Resource: http://www.transgene.ru/disease-pathways/

Genes (23):
- AKT1 (AKT serine/threonine kinase 1)
- BAX (BCL2 associated X, apoptosis regulator)
- BCL2 (BCL2 apoptosis regulator)
- CCND1 (cyclin D1)
- CCND2 (cyclin D2)
- CREB1 (cAMP responsive element binding protein 1)
- CRTC2 (CREB regulated transcription coactivator 2)
- FKBP1A (FKBP prolyl isomerase 1A)
- GLP1R (glucagon like peptide 1 receptor)
- GNAS (GNAS complex locus)
- GSK3B (glycogen synthase kinase 3 beta)
- IGF1 (insulin like growth factor 1)
- IGF1R (insulin like growth factor 1 receptor)
- INS (insulin)
- IRS2 (insulin receptor substrate 2)
- KCNJ11 (potassium inwardly rectifying channel subfamily J member 11)
- NFATC1 (nuclear factor of activated T cells 1)
- PDPK1 (3-phosphoinositide dependent protein kinase 1)
- PDX1 (pancreatic and duodenal homeobox 1)
- PPIA (peptidylprolyl isomerase A)
- SLC2A2 (solute carrier family 2 member 2)
- SREBF1 (sterol regulatory element binding transcription factor 1)
- SYTL4 (synaptotagmin like 4)
